oxidoreductase activity, acting on the CH-OH group of donors, NAD or NADP as acceptor
Candida tropicalis MYA-3404, Gene Ontology annotations

Catalysis of an oxidation-reduction (redox) reaction in which a CH-OH group acts as a hydrogen or electron donor and reduces NAD+ or NADP.

Identifier: GO:0016616
Parent terms: is a oxidoreductase activity, acting on CH-OH group of donors
Child terms with annotated genes: 3-isopropylmalate dehydrogenase activity (1); IMP dehydrogenase activity (2); glucose-6-phosphate dehydrogenase activity (1); histidinol dehydrogenase activity (1); homoserine dehydrogenase activity (1); hydroxymethylglutaryl-CoA reductase (NADPH) activity (1); isocitrate dehydrogenase [NAD(P)+] activity (3); ketol-acid reductoisomerase activity (1); phosphogluconate dehydrogenase (decarboxylating) activity (3); shikimate 3-dehydrogenase (NADP+) activity (1); 3-hydroxyisobutyrate dehydrogenase activity (1); 2-dehydropantoate 2-reductase activity (2); 5-amino-6-(5-phosphoribosylamino)uracil reductase activity (1); alcohol dehydrogenase [NAD(P)+] activity (5); methylglyoxal reductase (NADH) activity (1); L-malate dehydrogenase (NAD+) activity (3); sorbose reductase activity (1); steroid dehydrogenase activity, acting on the CH-OH group of donors, NAD or NADP as acceptor (2); D-arabinose 1-dehydrogenase [NAD(P)+] activity (1); L-arabinitol 2-dehydrogenase activity (1); homoisocitrate dehydrogenase activity (1); 3-dehydrosphinganine reductase activity (1); 3-hydroxypropionate dehydrogenase (NAD+) activity (1); mannitol 2-dehydrogenase (NADP+) activity (1)
Aspect: molecular function
Evidence codes: IEA electronic annotation

Genes annotated directly: enables, IEA (35):
- CTRG_03469 (uncharacterized protein)
- LEU2 (3-isopropylmalate dehydrogenase)
- MAE1 (malate dehydrogenase (oxaloacetate-decarboxylating))
- ILV5 (ketol-acid reductoisomerase)
- CTRG_05318 (formate dehydrogenase)
- ERG26 (sterol-4-alpha-carboxylate 3-dehydrogenase (decarboxylating))
- CTRG_05319 (formate dehydrogenase)
- CTRG_04328 (D-mandelate dehydrogenase-like dehydrogenase)
- LYS12 (homoisocitrate dehydrogenase)
- IDP1 (isocitrate dehydrogenase (NADP(+)))
- CTRG_04333 (D-mandelate dehydrogenase-like dehydrogenase)
- CTRG_03872 (uncharacterized protein)
- CTRG_02838 (formate dehydrogenase)
- CTRG_01907 (SDR family oxidoreductase)
- MDH1-1 (malate dehydrogenase)
- MDH1 (malate dehydrogenase)
- IDH2 (isocitrate dehydrogenase (NAD(+)))
- GPD2 (Gpd2p)
- CTRG_05359 (formate dehydrogenase)
- CTRG_01254 (uncharacterized protein)
- GND1 (phosphogluconate dehydrogenase (decarboxylating))
- CTRG_03881 (uncharacterized protein)
- CTRG_00534 (formate dehydrogenase)
- CTRG_06122 (2-dehydropantoate 2-reductase)
- IFM3 (Ifm3p)
- FDH1 (formate dehydrogenase (NAD+))
- HPD1 (Hpd1p)
- SER33 (phosphoglycerate dehydrogenase)
- IDH1 (isocitrate dehydrogenase (NAD(+)))
- CTRG_04278 (uncharacterized protein)
- GPD1 (glycerol-3-phosphate dehydrogenase (NAD(+)))
- HMG1 (hydroxymethylglutaryl-CoA reductase (NADPH))
- CTRG_02839 (formate dehydrogenase)
- MDH1-3 (malate dehydrogenase)
- IDP2 (isocitrate dehydrogenase (NADP(+)))

Further genes annotated to more specific terms (17):
- ADH1 (Adh1p)
- ADH5 (Adh5p)
- ARA1 (D-arabinose 1-dehydrogenase (NAD(P)(+)))
- ARD (Ardp)
- ARO1 (Aro1p)
- CTRG_00768 (uncharacterized protein)
- CTRG_01783 (inosine-5'-monophosphate dehydrogenase IMD2)
- CTRG_01784 (inosine-5'-monophosphate dehydrogenase IMD2)
- CTRG_03565 (2,5-diamino-6-(ribosylamino)-4(3H)-pyrimidinone 5'-phosphate reductase)
- CTRG_03800 (SDR family oxidoreductase)
- CTRG_05139 (aldo-keto reductase superfamily protein)
- ERG27 (3-keto-steroid reductase)
- HIS4 (trifunctional histidinol dehydrogenase/phosphoribosyl-AMP cyclohydrolase/phosphoribosyl-ATP diphosphatase)
- HOM6 (homoserine dehydrogenase)
- KSR1 (3-dehydrosphinganine reductase)
- SOU1 (Sou1p)
- ZWF1 (glucose-6-phosphate dehydrogenase)
